Aids (Disease)
Homo sapiens, Harmonizome dataset DisGeNET Gene-Disease Associations

Link: https://www.disgenet.org/browser/0/1/0/C0740830
Set type: disease
Association: gene-disease associations curated from genetic association studies
Measurement: genetic association by data aggregation from genome-wide association and other genetic association studies

Genes (215):
ABCB1, ABCB11, ABCB6, ABCC1, ABCC3, ACE, ACTN4, ADRB2, AGRP, AGTR1, AHSA1, AICDA, AIMP2, ANGPT1, APEX1, APOBEC3F, APOBEC3G, APOE, APOL1, APP, AQP4, ARC, ARTN, ATM, AZIN2,
BAX, BCKDHB, BCL2, BCL6, BLM, C3, CASP8, CCL18, CCL2, CCL3, CCL4, CCL4L1, CCL4L2, CCR2, CCR5, CD274, CD34, CD4, CD86, CDH13, CFH, CMIP, CMKLR2, COL11A2, CRK,
CRYAA, CUL5, CX3CR1, CXCL10, CXCL12, CXCL8, CXCR4, DKK1, DNMT1, E2F3, EDN1, EFNA5, ENPEP, EPHA1, EPHA2, EPHB2, ERCC2, ERCC6, EZR, F3, FGF2, FLT4, GABPA, GADL1, GC,
GJA8, GLI1, GLS, GLUL, GPI, GPX1, GPX3, GPX4, GRAP2, GSTK1, GSTM1, GSTM3, GSTP1, GSTT1, HCK, HGF, HIPK2, HLA-A, HLA-C, HPGDS, HSF4, HSPG2, IFNA1, IFNA13, IFNG,
IFNGR1, IFNL3, IGF1, IGFBP7, IL10, IL1A, IL1B, IL2, IL38, IL4, IL4R, IL6, ITIH4, JAG1, KCNK1, KDR, KEAP1, KISS1, KL, KLC1, KLF10, KLF15, KLF6, LCN2, LIG4,
LOXL1, LPA, LSS, MAP1LC3B, MAP2, MAPK1, MAPK14, MARCKSL1, MDM2, MED15, MGMT, MMP2, MMP7, MMP9, MPO, MTHFR, MTOR, MTX1, MYH9, NALCN, NEDD9, NEFL, NEIL2, NFE2L2, NFKB1,
NGF, NOL3, NOTCH4, OGG1, OPRM1, PARP1, PCNA, PDLIM7, PLA2G1B, PLCD3, POLDIP2, POLR1H, PPIA, PTCH1, PTEN, PTGDS, PTGS2, PTPRC, RARA, RBBP6, RCAN1, REN, RNF19A, RRP8, RTEL1,
S100B, SCYL1, SDK1, SERPINA1, SIGLEC1, SIRT1, SLC11A2, SLC16A12, SLC8A1, SLCO6A1, STAT3, SYNPO, TAC3, TAP1, TAT, TBC1D9, TDG, TDRD7, TERT, TFRC, TGFB1, TGFB3, TIE1, TLR2, TNF,
TNFSF10, TP53, TXNRD2, TYRO3, UBD, VDR, VEGFA, VEGFC, VIPAS39, VPS33B, WLS, WRN, XPC, XRCC1, ZNF350
